Organism: Mus musculus
Source: Gene Ontology annotations
Aspect: biological process
Evidence codes: IBA biological aspect of ancestor; IDA direct assay; IMP mutant phenotype; ISO sequence orthology; TAS traceable author statement

Genes annotated directly (7):
- Alpi (alkaline phosphatase, intestinal): involved in, ISO (occurs in epithelial cell; occurs in intestine; occurs in extracellular region) PMID:6619987
- Enpp1 (ectonucleotide pyrophosphatase/phosphodiesterase 1): involved in, TAS (occurs in serum; occurs in extracellular region) PMID:32234503; ISO PMID:7678057
- Nudt19 (nudix hydrolase 19): involved in, IDA PMID:29378847
- Nudt7 (nudix hydrolase 7): acts upstream of or within, IDA PMID:11415433 | involved in, IDA PMID:11415433; IDA PMID:18799520; IDA PMID:29378847; IBA
- Nudt8 (nudix hydrolase 8): involved in, IDA PMID:31004344; IBA
- Pank4 (pantothenate kinase 4): involved in, ISO PMID:35896750
- Vnn1 (vanin 1): involved in, IDA PMID:11042271; IMP PMID:11042271

GO term: coenzyme A catabolic process
The chemical reactions and pathways resulting in the breakdown of coenzyme A, 3'-phosphoadenosine-(5')diphospho(4')pantatheine, an acyl carrier in many acylation and acyl-transfer reactions in which the intermediate is a thiol ester.
Identifier: GO:0015938
Synonyms: CoA catabolism; coenzyme A breakdown; coenzyme A catabolism; coenzyme A degradation
Parent terms: is a coenzyme A metabolic process; is a sulfur compound catabolic process; is a purine-containing compound catabolic process; is a nucleoside phosphate catabolic process
